GO term: establishment or maintenance of cell polarity regulating cell shape
Species: Candidozyma auris
Database: Gene Ontology annotations
Description: Any cellular process that results in the specification, formation or maintenance of a polarized intracellular organization or cell growth patterns that regulate the shape of a cell.
Identifier: GO:0071963
Parent terms: is a establishment or maintenance of cell polarity; is a regulation of cell shape
Aspect: biological process
Evidence codes: IEA electronic annotation

Genes annotated directly: acts upstream of or within, IEA (5):
B9J08_004456, B9J08_000269, RAS1, B9J08_000417, B9J08_002611
